Phenotype: Juvenile myelomonocytic leukemia
Organism: Homo sapiens
Source: Human Phenotype Ontology gene annotations
Juvenile myelomonocytic leukemia (JMML) is a lethal myeloproliferative disease of young childhood characterized clinically by overproduction of myelomonocytic cells and by the in vitro phenotype of hematopoietic progenitor hypersensitivity to granulocyte-macrophage colony-stimulating factor.
Identifier: HP:0012209
Synonyms: Juvenile myelomonocytic leukaemia
Parent terms: is a Myeloid leukemia

Genes with this phenotype in their diseases (18):
- ARHGAP26 (Rho GTPase activating protein 26): juvenile myelomonocytic leukemia (OMIM:607785)
- BRAF (B-Raf proto-oncogene, serine/threonine kinase): Noonan syndrome (ORPHA:648, occasional); Noonan syndrome 1 (OMIM:163950, 2/18)
- CBL (Cbl proto-oncogene): CBL-related disorder (OMIM:613563, 3/3); Noonan syndrome (ORPHA:648, occasional); juvenile myelomonocytic leukemia (OMIM:607785)
- KRAS (KRas proto-oncogene, GTPase): Noonan syndrome (ORPHA:648, occasional); Noonan syndrome 3 (OMIM:609942, 1/5)
- LZTR1 (leucine zipper like post translational regulator 1): Noonan syndrome (ORPHA:648, occasional)
- MAP2K1 (mitogen-activated protein kinase kinase 1): Noonan syndrome 1 (OMIM:163950, 2/18)
- MRAS (muscle RAS oncogene homolog): Noonan syndrome (ORPHA:648, occasional)
- NF1 (neurofibromin 1): juvenile myelomonocytic leukemia (OMIM:607785)
- NRAS (NRAS proto-oncogene, GTPase): Noonan syndrome 6 (OMIM:613224, 1/14); Noonan syndrome (ORPHA:648, occasional)
- PTPN11 (protein tyrosine phosphatase non-receptor type 11): Noonan syndrome (ORPHA:648, occasional); juvenile myelomonocytic leukemia (OMIM:607785); Noonan syndrome 1 (OMIM:163950, 2/18)
- RAF1 (Raf-1 proto-oncogene, serine/threonine kinase): Noonan syndrome (ORPHA:648, occasional)
- RASA2 (RAS p21 protein activator 2): Noonan syndrome (ORPHA:648, occasional)
- RIT1 (Ras like without CAAX 1): Noonan syndrome (ORPHA:648, occasional)
- RRAS (RAS related): Noonan syndrome (ORPHA:648, occasional)
- RRAS2 (RAS related 2): Noonan syndrome (ORPHA:648, occasional)
- SOS1 (SOS Ras/Rac guanine nucleotide exchange factor 1): Noonan syndrome (ORPHA:648, occasional)
- SOS2 (SOS Ras/Rho guanine nucleotide exchange factor 2): Noonan syndrome (ORPHA:648, occasional)
- SPRED2 (sprouty related EVH1 domain containing 2): Noonan syndrome (ORPHA:648, occasional)
